Organism: Canis lupus familiaris
Source: Gene Ontology annotations
Aspect: biological process
Evidence codes: IEA electronic annotation

Genes annotated directly (1):
- STX1B (syntaxin 1B): involved in, IEA

GO term: negative regulation of synaptic vesicle recycling
Any process that stops, prevents or reduces the frequency, rate or extent of synaptic vesicle recycling.
Identifier: GO:1903422
Synonyms: down regulation of synaptic vesicle recycling; down-regulation of synaptic vesicle recycling; downregulation of synaptic vesicle recycling
Parent terms: is a negative regulation of transport; is a regulation of synaptic vesicle recycling
Regulates: negatively regulates synaptic vesicle recycling
